regulation of border follicle cell migration
Drosophila melanogaster, Gene Ontology annotations

Any process that modulates the frequency, rate or extent of border follicle cell migration.

Identifier: GO:1903684
Parent terms: is a regulation of epithelial cell migration
Regulates: regulates border follicle cell migration
Child terms with annotated genes: negative regulation of border follicle cell migration (2); positive regulation of border follicle cell migration (39)
Aspect: biological process
Evidence codes: IMP mutant phenotype

Genes annotated directly (1):
- msn (misshapen): involved in, IMP PMID:31477736

Further genes annotated to more specific terms (41):
vir, kis, zip, slmb, chico, Catsup, Egfr, puc, Rme-8, sqh, grk, aop, mbc, shg, Akt, Hrb27C, kay, Hrs, Gli, Ptpmeg, kuz, Krn, Pvf1, vn, hep,
Cbl, Pvr, ttk, Tie, Orc3, Rac1, slbo, InR, spi, par-1, bsk, Diap1, spri, tai, Pi3K92E, CG32066
